Organism: Drosophila melanogaster
Source: Gene Ontology annotations
Aspect: biological process
Evidence codes: IBA biological aspect of ancestor; IDA direct assay; IMP mutant phenotype

Genes annotated directly (2):
- shi (shibire): involved in, IDA (occurs in neuromuscular junction) PMID:25904335; IMP (occurs in neuromuscular junction) PMID:25904335
- Rop (Ras opposite): involved in, IBA

GO term: presynaptic dense core vesicle exocytosis
The secretion of molecules (e.g. neuropeptides and neuromodulators such as serotonin and dopamine) contained within a membrane-bounced dense in response to increased presynaptic cytosolic calcium levels.
Identifier: GO:0099525
Parent terms: is a calcium ion-regulated exocytosis of neurotransmitter; is a neuronal dense core vesicle exocytosis
